Compounds and their targets, Probes & Drugs
Organism: Homo sapiens

PD181002: TOP2A (biochemical pActivity 6.0); TOP2B (biochemical pActivity 6.0)
A-62176: TOP2A (biochemical pActivity 6.29); TOP2B (biochemical pActivity 6.29)
ACONITINE: TOP2A (biochemical pActivity 6.4)
NEMORUBICIN: TOP2A (biochemical pActivity 8.82)
WIN-33377: TOP2A (cellular pActivity 5.52); TOP2B (cellular pActivity 5.52)
Camsirubicin: TOP2A (inhibitor)
AMIFLOXACIN: TOP2A (inhibitor); TOP2B (inhibitor)
dexrazoxane: TOP2A (inhibitor; biochemical pActivity 4.4); TOP2B (inhibitor; biochemical pActivity 4.3); PTGS1 (biochemical pActivity 5.44)
ETOPOSIDE PHOSPHATE: TOP2A (inhibitor; drug target)
VOSAROXIN: TOP2A (inhibitor; drug target); TOP2B (inhibitor; drug target)
BANOXANTRONE: TOP2A (modulator); TOP2B (modulator)
Etoposide toniribate: TOP2A (modulator); TOP2B (modulator)
L-377202: TOP2A (modulator); TOP2B (modulator)
LOSOXANTRONE: TOP2A (modulator; biochemical pActivity 5.14); TOP2B (modulator)
ANNAMYCIN: TOP2A (other)
AMETANTRONE: TOP2B (biochemical pActivity 7.52)
PD004246: TOP2B (inhibitor)
XK-469 free acid: TOP2B (modulator)
ELSAMITRUCIN: TOP2B (modulator); TOP2A (modulator)
TIRAPAZAMINE: TOP2B (modulator); TOP2A (modulator)
PIXANTRONE: TOP2B (modulator); TOP2A (modulator)
SABARUBICIN: TOP2B (modulator); TOP2A (modulator)
XR5944: TOP2B (modulator); TOP2A (modulator)
BERUBICIN: TOP2B (modulator); TOP2A (modulator)
PD182725: TOPB (biochemical pActivity 4.5); POLC (biochemical pActivity 5.4)
PD183008: TOPB (biochemical pActivity 4.76); POLC (biochemical pActivity 4.16)
PD187052: TOPB (biochemical pActivity 4.77)
PD182512: TOPB (biochemical pActivity 4.85)
PD182711: TOPB (biochemical pActivity 4.99); POLC (biochemical pActivity 4.66)
PD182839: TOPB (biochemical pActivity 5.05)
PD182840: TOPB (biochemical pActivity 5.05)
WAY-297325: TOPB (biochemical pActivity 5.12)
NSC 212338: TOPB (biochemical pActivity 5.17)
PD182721: TOPB (biochemical pActivity 5.33); POLC (biochemical pActivity 4.69)
PD182714: TOPB (biochemical pActivity 5.54); POLC (biochemical pActivity 4.73)
PD180326: TOPB (biochemical pActivity 5.7)
WAY-300046: TOPB (biochemical pActivity 6.04); POLC (biochemical pActivity 5.46); TP53 (biochemical pActivity 4.9)
WAY-300315: TOPB (biochemical pActivity 6.2)
PD182766: TOPB (biochemical pActivity 6.38)
METHYLENE QUINUCLIDINONE: TP53 (activator; covalent)
